Organism: Homo sapiens
Source: Harmonizome dataset PFOCR Pathway Figure Associations 2024
Set type: pathway
Association: protein-pathway associations extracted from figures in published literature
Measurement: association by literature curation

Genes (9):
SMAD4, TGFBI, ARG1, CDK4, TXN, RUNX3, TRAF6, SMAD2, MYC

Set: PMC10299206__F3
Relationship between genes related to TGFB signaling pathway and pathogenesis of oral cancers (Pathway Figure Optical Character Recognition, )
Study: PMC10299206
Link: https://pfocr.wikipathways.org/figures/PMC10299206__F3.html
